# Choline Theophyllinate

Organism: Homo sapiens
Source: Enrichr library IDG Drug Targets 2022
Set type: protein targets of a drug or compound
Resource: https://drugcentral.org/

Genes (14):
PDE3B, PDE4A, ALPL, PDE4D, ADORA3, PIK3CD, PDE3A, PDE1A, ADORA1, PDE4B, ADORA2B, PDE1B, PDE4C, ADORA2A
